Organism: Homo sapiens
Source: Enrichr library Virus-Host PPI P-HIPSTer 2020
Set type: human proteins that interact, or are predicted to interact, with a virus or viral protein
Resource: http://phipster.org/

Genes (34):
AFG2A, YWHAG, PEX1, KATNAL2, PSMC4, CFTR, UBC, SPG7, BRCA1, YWHAZ, YWHAQ, ATM, RAD23B, AFG2B, VCP, YWHAH, STAT3, ATAD3C, SRC, SFN, NVL, RBL1, YWHAE, YWHAB, GRB2,
TK1, ATAD3A, RB1, TAP2, ESR1, EP300, RBL2, STAT1, FIGNL1

Gene set: Salivirus NG-J1 2C
